Organism: Homo sapiens
Source: TFLink, small- and large-scale evidence

Targets (661):
SPTBN4 FOXJ3 NIPAL1 SURF4 AHNAK INTS14 UTP3 ZNF609 SAMD4B GYPA DNAH14 ANKDD1A MTERF1 ZNF395 RAE1 AGPAT1 C3orf70 BZW1 EHD1 RUNDC3A CEP85L TRIM25 KATNBL1 DNM2 GSPT1
WASL FGFR4 CCDC159 EPS15 SGTA PHLDA3 MAD1L1 PHF12 SMG8 ZNF737 CYTH1 USP32 CARMIL3 POLE LAMP1 CDC14B SUN1 PSMC5 RPF1 CIAPIN1 ESRP2 ST6GALNAC1 ALG10B SRXN1 ATP8B3
GAREM1 TTC14 WDR70 MBTPS1 FAM20C ZNF420 ADNP FBXO22 ITGB2 DCAF4L2 PIGBOS1 APBA1 PIP5K1A CRTC1 FAM3C GPER1 POLE4 MROH1 DMAP1 ACTN2 KMT2E KCNQ2 ZNF529 CRBN SEPTIN9
ZC3HC1 WDR36 CORO7 ALG10 GOT2 NKD2 METAP1 CHRNA4 KLK2 BCAR1 KLHL20 RARG PRKCH ABHD12 LUC7L2 PTTG1IP TRIB1 ULK2 MRPL3 MIDEAS NCOA3 FAM218A MUC6 DOCK8 PDE12
MINDY1 CFAP46 FEM1C THBS3 DHTKD1 QTGAL PCNX3 ZNF569 FTSJ3 C1orf159 HTR1A TPK1 ETNK2 MAN1B1 PACC1 CHD2 SCRN2 CCDC69 SYBU ZNF284 LAMB1 GPR21 ZNF561 USP10 KLC1
CORO1A ZBTB40 MAPK13 ANKS6 NMUR1 KAT6A RPS6KB2 FXN PKMYT1 ZNF875 CCL27 CNDP1 PACS2 ANKMY1 HECTD1 ZNF177 ZCCHC2 ARHGAP32 PPIL2 ACOT9 GNAS PLEC ZNF687 ZNF536 RPRD1A
RPTOR WDR27 TACC3 MOB1B LRRC37A3 PSMG3 INF2 MRPL40 SIAH1 JADE1 NUP188 DPY19L4 GYG2 ST7 PLCG1 CAPS2 TNNI3 ZFP30 RPS7 GGA1 MICAL3 ZNF605 MYLIP TARS2 SYN3
IGHV3-11 RPS6KL1 EP400 PPP2R2A THUMPD1 LRRC27 SMCO4 SNRPB2 TEFM EVL HECW2 PMPCA NSA2 RAP2C ANAPC15 MAN2A1 DQX1 PRSS8 FSIP2 BLVRB CEBPB DPP6 METTL9 SLC22A7 CCDC39
NPEPL1 DRAP1 KRT5 EXOC3L4 PDE11A ATP1A1 CCDC187 ANKS3 MAPK6 CHKA ADGRB1 ZC3H14 ZNF683 YWHAQ ADTRP DGAT1 EPS8 TNFSF8 CLPTM1L MTMR9 IMPACT THADA ACIN1 LAD1 HNF1A
ENTPD6 TULP2 NKAIN4 AGK ROBO3 LAMB4 YDJC MTR TMTC2 ZMYND11 VWA8 R3HCC1 THOC1 ARL8B PDIA6 ASAP1 GIPR FAAH RHBDF1 NECTIN1 GFM2 NAPEPLD MT-ND6 OAS2 CPSF1
MICALL2 GPR85 STMP1 CNTN2 STX16 TTI2 CCAR2 NOC4L TMEM204 SBF2 KRABD3 MCCC1 NUDT14 PRKAG2 RAN PCSK6 NOS3 PDE9A BARHL1 SELENBP1 LRIG1 EML3 SERPINA1 SLX9 RESF1
BDH1 TSNARE1 WSCD2 NGEF TOP1MT SLC25A23 INTS12 ZCCHC4 MAN2B2 PGBD2 AMN ZFAT SMARCD2 CALCRL EFCAB8 MYEOV LRRK1 MMRN2 ZNF280B ZNF808 MYO15B PREX1 ZNF426 EPB41L4B SELENOH
EEIG2 SLC29A3 ZSCAN31 CBR1 SNAP47 TUFT1 EXOC4 RNF10 TCEA2 CALB2 HOMEZ CHCHD2 ALKBH3 GPRIN2 CASKIN2 PRICKLE2 CCNC SSBP2 RAB40B ST20 PPM1B MRNIP SMYD3 MTRFR TBC1D13
PAK1 TRAM2 KSR1 NKX6-3 EPN3 RIPOR3 PC BTBD2 ZNF490 AP3S2 ZNF586 ZNF114 DHX38 ADAP2 ATXN7 C11orf68 PRPF39 KMT5C NOC3L IRGM TMEM39A ENPP3 ZNF669 CDAN1 TMEM41A
WNK2 KIAA1958 SYNPR VN1R2 KRT8 ADGRB3 PRDM4 DENND1B RCHY1 XYLT2 CAD RTEL1 TSLIG3B NUP210 CCER1 JMJD4 TMEM179 CHRM1 PORCN ATF7IP2 ZNF404 PPCS USP3 C1GALT1 KRT18
UNC13A R3HDM2 MAP7D2 ARHGAP39 FADS2 HTR5A BOP1 DNAAF5 LAMTOR5 DUSP22 ADAMTS9 REEP3 ELOVL2 DCLK1 ZNF740 DOCK6 C1QTNF1 PIGZ DNAJB8 UBE2QL1 KMT2C PRLH EXD3 PLD4 SRRM3
AKR1C3 GTF3C3 CDK5RAP1 GRM4 FAM133B ZNF391 BCAS3 ZNF596 TSEN15 TBC1D28 COA1 PI4KB LTBP2 COMTD1 RMND5A NOD2 PSMC1 DSTYK ZNF16 OSBPL2 DDX51 EPHX2 CHFR TKT PSME1
CFI OPLAH LRRC59 FRA10AC1 ABCG1 OSCAR RRAS2 ZNF263 RPL22 UBE4A LY6H NIT2 ACTL8 MCEE ITGB4 CLSTN1 REV1 ADAT2 SLC44A2 PIGB WDFY1 CFAP410 C2CD2 ZNF286A SLC39A11
CARD14 NFE2L2 DLK2 DTWD2 C18orf21 NPAS2 WFDC1 SOCS6 PXMP2 CPLANE1 MED23 LMTK3 CAMLG SH2B1 NOXA1 GNE TBPL2 SERPINB1 AHRR ITGAV SLC24A1 HDLBP LZTS2 ATP5MJ SEMA4D
TRIM67 KIAA1549 ATP9A LZTR1 TCF25 NAXE SULF2 INTU DUS3L GSTCD INKA2 CUEDC1 IFIT2 ASPG PXK MT-ND5 OSBPL7 SLC25A5 BMP7 DEF8 FMR1 PRSS2 FADS3 TNFRSF10C COL5A1
SH3BP2 OSMR ZNF766 INPP5D OLFML2B IGHMBP2 VPS4A CD47 ZNF570 MTIF2 ASB13 PTGFRN TTC7A GPT2 DYNC1H1 PCID2 MRPS5 SLC12A5 LRCH4 CDKL3 YPEL3 GNA12 SCN1B BPIFB4 PLCE1
MGRN1 XCR1 AOC1 SELENOW PCNX1 TRMT44 GLDN H1-1 SLC44A1 USH1C CUL4A NRXN2 OBSCN-AS1 BCL7A PDGFRB TRABD2A ABHD13 CDH15 TNFSF14 FLVCR2 FMC1 NDFIP1 DIP2A MT-ND2 CEP85
RFTN1 POLR1F ZNF559 COG8 SEC14L5 LIG4 MTF2 ZNF341 DENND3 FRG1 KCNH1 LHX4 COX16 TEX11 SP7 ZEB2 NAALADL1 FSCN1 ENAM SPTAN1 DGKG ZNF501 PRELID3B PRIM2 AGGF1
WIF1 CHCT1 PRKAR2B SNX19 PACS1 PDZK1 HSPG2 GALNT2 AGPAT3 PEX3 FGFRL1 KCNS2 WIPI1 ATP2C1 FA2H ZNF846 KDM1A KANSL3 TBX4 NEGR1 TSPOAP1 RIOX2 NSUN5 STKLD1 RCL1
PPP1R9B RAB27A GLRA1 ZMPSTE24 ERFL TTLL3 WNT2B CDC16 ZNF138 BICDL1 PLLP SLC8A2 MIS18BP1 STX16-NPEPL1 TMEM229B ATP23 CPN2 KIAA0513 ZMYND12 DSCAM BCAT1 TMPRSS3 HIRA SSR1 SAR1A
PIEZO1 MCFD2 SLC38A2 PPP4R4 ARFGEF2 WDR59 TCEA1 SVOP SLC13A3 WDR90 ZNF701 ARID1A SHMT1 STEAP1B RABGAP1 GCGR FABP6 TRIM37 CD300A VAC14 FGD3 MT-ND3 GPAT4 MT-CO3 ST6GAL1
SLC7A1 PMFBP1 CD74 ZNF264 MORN5 SNX14 BSDC1 VMA21 STAT1 GDF15 NRF1

Transcription factor: CBX5 (chromobox 5)
